positive regulation of potassium ion transmembrane transport (GO:1901381)
Homo sapiens, miEAA, GO Annotations indirect mature

microRNAs (134):
- hsa-let-7b-5p
- hsa-miR-1-3p
- hsa-miR-1197
- hsa-miR-1205
- hsa-miR-1253
- hsa-miR-1257
- hsa-miR-125b-2-3p
- hsa-miR-1275
- hsa-miR-1276
- hsa-miR-1286
- hsa-miR-1288-3p
- hsa-miR-1303
- hsa-miR-133a-3p
- hsa-miR-133b
- hsa-miR-138-2-3p
- hsa-miR-149-5p
- hsa-miR-155-5p
- hsa-miR-16-5p
- hsa-miR-181a-2-3p
- hsa-miR-1914-3p
- hsa-miR-193b-3p
- hsa-miR-193b-5p
- hsa-miR-196a-5p
- hsa-miR-197-3p
- hsa-miR-200c-3p
- hsa-miR-20a-5p
- hsa-miR-218-5p
- hsa-miR-221-3p
- hsa-miR-222-3p
- hsa-miR-23a-3p
- hsa-miR-23b-3p
- hsa-miR-28-5p
- hsa-miR-30a-5p
- hsa-miR-31-5p
- hsa-miR-3139
- hsa-miR-3151-3p
- hsa-miR-3160-3p
- hsa-miR-3184-5p
- hsa-miR-3187-3p
- hsa-miR-320a-3p
- hsa-miR-324-5p
- hsa-miR-328-3p
- hsa-miR-329-3p
- hsa-miR-331-3p
- hsa-miR-335-5p
- hsa-miR-34a-5p
- hsa-miR-361-3p
- hsa-miR-362-3p
- hsa-miR-3622a-3p
- hsa-miR-3622b-3p
- hsa-miR-3689d
- hsa-miR-3692-3p
- hsa-miR-375-3p
- hsa-miR-378a-3p
- hsa-miR-3929
- hsa-miR-411-5p
- hsa-miR-423-5p
- hsa-miR-4281
- hsa-miR-4311
- hsa-miR-4418
- hsa-miR-4426
- hsa-miR-4434
- hsa-miR-4435
- hsa-miR-4436b-5p
- hsa-miR-4446-3p
- hsa-miR-4457
- hsa-miR-4478
- hsa-miR-4492
- hsa-miR-4498
- hsa-miR-4505
- hsa-miR-4516
- hsa-miR-4525
- hsa-miR-4647
- hsa-miR-4662b
- hsa-miR-4665-5p
- hsa-miR-4687-3p
- hsa-miR-4688
- hsa-miR-4695-3p
- hsa-miR-4701-5p
- hsa-miR-4710
- hsa-miR-4716-5p
- hsa-miR-4722-5p
- hsa-miR-4723-5p
- hsa-miR-4731-5p
- hsa-miR-4755-3p
- hsa-miR-4768-3p
- hsa-miR-4781-3p
- hsa-miR-483-5p
- hsa-miR-484
- hsa-miR-497-5p
- hsa-miR-5001-5p
- hsa-miR-5010-5p
- hsa-miR-509-3-5p
- hsa-miR-509-5p
- hsa-miR-513b-5p
- hsa-miR-5194
- hsa-miR-548s
- hsa-miR-5697
- hsa-miR-5698
- hsa-miR-5703
- hsa-miR-5787
- hsa-miR-583
- hsa-miR-588
- hsa-miR-6085
- hsa-miR-615-3p
- hsa-miR-625-5p
- hsa-miR-637
- hsa-miR-6509-3p
- hsa-miR-6730-3p
- hsa-miR-6734-5p
- hsa-miR-6738-5p
- hsa-miR-6743-5p
- hsa-miR-6768-5p
- hsa-miR-6799-5p
- hsa-miR-6814-5p
- hsa-miR-6825-5p
- hsa-miR-6832-5p
- hsa-miR-6851-5p
- hsa-miR-6870-5p
- hsa-miR-6888-5p
- hsa-miR-7-5p
- hsa-miR-708-5p
- hsa-miR-7106-5p
- hsa-miR-7111-5p
- hsa-miR-762
- hsa-miR-765
- hsa-miR-7854-3p
- hsa-miR-7974
- hsa-miR-7977
- hsa-miR-8485
- hsa-miR-873-5p
- hsa-miR-888-3p
- hsa-miR-92a-3p
- hsa-miR-92b-3p
